Organism: Homo sapiens
Source: Harmonizome dataset DisGeNET Gene-Disease Associations
Set type: disease
Association: gene-disease associations curated from genetic association studies
Measurement: genetic association by data aggregation from genome-wide association and other genetic association studies

Genes (30):
- ABCB6 (ATP binding cassette subfamily B member 6 (LAN blood group))
- AHSP (alpha hemoglobin stabilizing protein)
- APOE (apolipoprotein E)
- BACE1 (beta-secretase 1)
- C4BPA (complement component 4 binding protein alpha)
- CARD14 (caspase recruitment domain family member 14)
- CHN2 (chimerin 2)
- CSF2 (colony stimulating factor 2)
- CTSD (cathepsin D)
- DAB1 (DAB adaptor protein 1)
- EIF2AK2 (eukaryotic translation initiation factor 2 alpha kinase 2)
- ENO2 (enolase 2)
- GH1 (growth hormone 1)
- HECTD2 (HECT domain E3 ubiquitin protein ligase 2)
- IL6 (interleukin 6)
- LAMC2 (laminin subunit gamma 2)
- MAPT (microtubule associated protein tau)
- PLCXD3 (phosphatidylinositol specific phospholipase C X domain containing 3)
- PPP1R14B (protein phosphatase 1 regulatory inhibitor subunit 14B)
- PRDX2 (peroxiredoxin 2)
- PRNP (prion protein (Kanno blood group))
- PVALB (parvalbumin)
- RARB (retinoic acid receptor beta)
- RASA2 (RAS p21 protein activator 2)
- RPSA (ribosomal protein SA)
- S100A1 (S100 calcium binding protein A1)
- S100B (S100 calcium binding protein B)
- STMN2 (stathmin 2)
- YWHAQ (tyrosine 3-monooxygenase/tryptophan 5-monooxygenase activation protein theta)
- ZBTB38 (zinc finger and BTB domain containing 38)

Gene list: Sporadic Cjd
Link: https://www.disgenet.org/browser/0/1/0/C4310512
